# glyoxylate catabolic process

Organism: Caenorhabditis elegans
Source: Gene Ontology annotations
Aspect: biological process
Evidence codes: IBA biological aspect of ancestor

The chemical reactions and pathways resulting in the breakdown of glyoxylate, the anion of glyoxylic acid, HOC-COOH.

Genes annotated directly (2):
- agxt-1 (Alanine--glyoxylate aminotransferase): involved in, IBA
- T09B4.8 (Alanine--glyoxylate aminotransferase 2, mitochondrial): involved in, IBA

Identifier: GO:0009436
Synonyms: glyoxylate breakdown; glyoxylate catabolism; glyoxylate degradation
Parent terms: is a aldehyde catabolic process; is a glyoxylate metabolic process; is a monocarboxylic acid catabolic process
